Gene set: PMC8291032-Table 4.Xlsx-Class4Vs3 down-Unnamed 0
Species: Homo sapiens
Database: Enrichr library Rummagene signatures
Study: PMC8291032
Set type: gene sets mined from supplementary tables of open-access papers
Resource: https://rummagene.com/

Labelled down (30):
- KLK1 (kallikrein 1)
- C1QTNF9 (C1q and TNF related 9)
- SCGB2A2 (secretoglobin family 2A member 2)
- BPIFA1 (BPI fold containing family A member 1)
- CYP1A1 (cytochrome P450 family 1 subfamily A member 1)
- CFHR2 (complement factor H related 2)
- HP (haptoglobin)
- KCNK2 (potassium two pore domain channel subfamily K member 2)
- C1QTNF9B (C1q and TNF related 9B)
- AMTN (amelotin)
- CFHR1 (complement factor H related 1)
- TMEM178A (transmembrane protein 178A)
- CHRNA9 (cholinergic receptor nicotinic alpha 9 subunit)
- UPP2 (uridine phosphorylase 2)
- BMPR1B (bone morphogenetic protein receptor type 1B)
- SCGB2A1 (secretoglobin family 2A member 1)
- SLC30A2 (solute carrier family 30 member 2)
- CYP1B1 (cytochrome P450 family 1 subfamily B member 1)
- SLC5A5 (solute carrier family 5 member 5)
- GCKR (glucokinase regulator)
- BPIFB6 (BPI fold containing family B member 6)
- CRLF1 (cytokine receptor like factor 1)
- GPR15 (G protein-coupled receptor 15)
- ONECUT2 (one cut homeobox 2)
- UNC80 (unc-80 subunit of NALCN channel complex)
- HPR (haptoglobin-related protein)
- SV2C (synaptic vesicle glycoprotein 2C)
- LINGO4 (leucine rich repeat and Ig domain containing 4)
- MLXIPL (MLX interacting protein like)
- MTUS2 (microtubule associated scaffold protein 2)
